Organism: Danio rerio
Source: FishEnrichr library Phenotype GeneRIF Predicted zscore
Set type: genes predicted for the term from their co-expression with genes already linked to it

Genes (52):
- mdka (midkine a)
- myog (myogenin)
- abrab (actin binding Rho activating protein b)
- gsk3ba (glycogen synthase kinase 3 beta, genome duplicate a)
- vap (vascular associated protein)
- igf1rb (insulin like growth factor 1b receptor)
- fbln1 (fibulin 1)
- pdgfra (platelet-derived growth factor receptor, alpha polypeptide)
- tgfb1a (transforming growth factor, beta 1a)
- draxina (dorsal inhibitory axon guidance protein a)
- hmcn2 (hemicentin 2)
- gna12a (G protein subunit alpha 12a)
- ldb2a (LIM domain binding 2a)
- csrp1a (cysteine and glycine rich protein 1a)
- and2 (actinodin2)
- egfra (epidermal growth factor receptor a (erythroblastic leukemia viral (v-erb-b) oncogene homolog, avian))
- tnfrsf1a (tumor necrosis factor receptor superfamily, member 1a)
- il6st (interleukin 6 cytokine family signal transduce)
- macf1a (microtubule actin crosslinking factor 1a)
- adgra2 (adhesion G protein-coupled receptor A2)
- lef1 (lymphoid enhancer binding factor 1)
- klf2a (KLF transcription factor 2a)
- zdhhc16a (zDHHC palmitoyltransferase 16a)
- pdgfrb (platelet-derived growth factor receptor, beta polypeptide)
- sox5 (SRY-box transcription factor 5)
- fgfrl1b (fibroblast growth factor receptor like 1b)
- col12a1b (collagen, type XII, alpha 1b)
- mtf1 (metal-regulatory transcription factor 1)
- and1 (actinodin1)
- musk (muscle, skeletal, receptor tyrosine kinase)
- smad7 (SMAD family member 7)
- cdx1b (caudal type homeobox 1 b)
- crb3a (crumbs cell polarity complex component 3a)
- lama5 (laminin subunit alpha 5)
- cdon (cell adhesion associated, oncogene regulated)
- mmp11a (matrix metallopeptidase 11a)
- prdm5 (PR domain containing 5)
- scube1 (signal peptide, CUB domain, EGF-like 1)
- fgfr2 (fibroblast growth factor receptor 2)
- smad3a (SMAD family member 3a)
- myod1 (myogenic differentiation 1)
- adgrg6 (adhesion G protein-coupled receptor G6)
- jag1b (jagged canonical Notch ligand 1b)
- col1a1a (collagen, type I, alpha 1a)
- gli2a (GLI family zinc finger 2a)
- mul2 (mitochondrial E3 ubiquitin protein ligase 2)
- rab6a (RAB6A, member RAS oncogene family)
- mmp14b (matrix metallopeptidase 14b (membrane-inserted))
- hes1 (hes family bHLH transcription factor 1)
- lrp5 (low density lipoprotein receptor-related protein 5)
- fbn3 (fibrillin 3)
- notch2 (notch receptor 2)

Gene list: GTP biosynthetic process
